Category: Cytoskeleton: microtubule: binding
Species: Caenorhabditis elegans
Database: WormCat

Genes (12):
D2096.11, ebp-1, ebp-2, ebp-3, elp-1, maph-1.1, maph-1.2, maph-1.3, maph-9, ptl-1, T08G11.3, Y66D12A.10
